Organism: Mus musculus
Source: CellMarker 2.0
Tissue: Adrenal gland
Condition: normal

Marker genes (4):
- Chrm1 (cholinergic receptor, muscarinic 1, CNS): experiment (PMID 34493726)
- Chrna3 (cholinergic receptor, nicotinic, alpha polypeptide 3): experiment (PMID 34493726)
- Chrnb4 (cholinergic receptor, nicotinic, beta polypeptide 4): experiment (PMID 34493726)
- Npy (neuropeptide Y): experiment (PMID 34493726)

Cell type: Chromaffin cell, Adrenal gland
Cell Ontology: CL:0000166
Papers: Single-nuclei transcriptomes from human adrenal gland reveal distinct cellular identities of low and high-risk neuroblastoma tumors. Nature communications 2021 (PMID 34493726)
